Organism: Mus musculus (genes given as human orthologs)
Source: Harmonizome dataset MPO Gene-Phenotype Associations
Set type: phenotype
Association: gene-phenotype associations from phenotyping studies of knockout mice
Measurement: association by various assays depending on phenotype

Genes (43):
- EPOR (erythropoietin receptor)
- LHX2 (LIM homeobox 2)
- DYRK3 (dual specificity tyrosine phosphorylation regulated kinase 3)
- SP1 (Sp1 transcription factor)
- NR3C1 (nuclear receptor subfamily 3 group C member 1)
- SENP1 (SUMO specific peptidase 1)
- IL6ST (interleukin 6 cytokine family signal transducer)
- FZR1 (fizzy and cell division cycle 20 related 1)
- IL13RA2 (interleukin 13 receptor subunit alpha 2)
- DKC1 (dyskerin pseudouridine synthase 1)
- SLC4A1 (solute carrier family 4 member 1 (Diego blood group))
- MYC (MYC proto-oncogene, bHLH transcription factor)
- TFRC (transferrin receptor)
- IFNB1 (interferon beta 1)
- ERCC1 (ERCC excision repair 1, endonuclease non-catalytic subunit)
- TP53 (tumor protein p53)
- PICALM (phosphatidylinositol binding clathrin assembly protein)
- RCOR1 (REST corepressor 1)
- EIF2AK2 (eukaryotic translation initiation factor 2 alpha kinase 2)
- ASXL1 (ASXL transcriptional regulator 1)
- IKZF1 (IKAROS family zinc finger 1)
- IL10 (interleukin 10)
- KAT6A (lysine acetyltransferase 6A)
- CBFA2T3 (CBFA2/RUNX1 partner transcriptional co-repressor 3)
- PKNOX1 (PBX/knotted 1 homeobox 1)
- LIF (LIF interleukin 6 family cytokine)
- TMOD3 (tropomodulin 3)
- MYB (MYB proto-oncogene, transcription factor)
- PTPN2 (protein tyrosine phosphatase non-receptor type 2)
- ARID3A (AT-rich interaction domain 3A)
- RAPGEF2 (Rap guanine nucleotide exchange factor 2)
- DCC (DCC netrin 1 receptor)
- CHD2 (chromodomain helicase DNA binding protein 2)
- GATA2 (GATA binding protein 2)
- SLC20A1 (solute carrier family 20 member 1)
- KMT2A (lysine methyltransferase 2A)
- NCOA6 (nuclear receptor coactivator 6)
- GATA1 (GATA binding protein 1)
- LIG1 (DNA ligase 1)
- ZFPM1 (zinc finger protein, FOG family member 1)
- CD34 (CD34 molecule)
- RUNX1 (RUNX family transcription factor 1)
- BRD1 (bromodomain containing 1)

Set: decreased erythroid progenitor cell number
reduced numbers of progenitors of the erythrocyte lineage (Mammalian Phenotype Ontology, MP_0008973)
Link: http://www.informatics.jax.org/searches/Phat.cgi?id=MP:0008973
